positive regulation of protein localization to ciliary membrane
Rattus norvegicus, Gene Ontology annotations

Any process that activates or increases the frequency, rate or extent of protein localization to ciliary membrane.

Identifier: GO:1903569
Synonyms: positive regulation of protein localisation in ciliary membrane; positive regulation of protein localisation to ciliary membrane; positive regulation of protein localization in ciliary membrane; up regulation of protein localisation in ciliary membrane; up regulation of protein localisation to ciliary membrane; up regulation of protein localization in ciliary membrane
Parent terms: is a positive regulation of protein localization to cilium; is a regulation of protein localization to ciliary membrane; is a positive regulation of protein localization to cell periphery; is a positive regulation of protein localization to membrane
Regulates: positively regulates protein localization to ciliary membrane
Aspect: biological process
Evidence codes: IEA electronic annotation; ISO sequence orthology

Genes annotated directly (1):
- Efcab7 (EF-hand calcium binding domain 7): involved in, IEA; ISO
